NEUROG2 (neurogenin 2) (part 4 of 4)
Homo sapiens, GTRD 20.06

Method: at least one ChIP-seq meta-cluster of the factor in the promoter, -1000 to +100 bp from the transcription start site

Bound genes, continued:
PPP1R11, PPP1R12A, PPP1R14A, PPP1R14B-AS1, PPP1R14C, PPP1R16A, PPP1R16B, PPP1R17, PPP1R18, PPP1R1C, PPP1R36, PPP1R37, PPP1R3B, PPP1R3C, PPP1R3D, PPP1R3E, PPP1R3G, PPP1R7, PPP1R8, PPP1R9B, PPP2R1A, PPP2R1B, PPP2R2A, PPP2R2B, PPP2R3B,
PPP2R5B, PPP2R5C, PPP2R5D, PPP3CA, PPP3CA-DT, PPP3CB-AS1, PPP4R1, PPP4R3A, PPP4R3B, PPP6C, PPP6R1, PPP6R2, PPP6R3, PPT2, PPT2-EGFL8, PPTC7, PQBP1, PRADC1, PRAG1, PRANCR, PRCD, PRDM1, PRDM10, PRDM10-DT, PRDM2,
PRDM8, PRDX2, PRDX5, PRDX6-AS1, PRELID1, PRELID3A, PRELID3B, PREP, PREPL, PRH1, PRH1-PRR4, PRICKLE1, PRICKLE2, PRICKLE2-AS3, PRICKLE2-DT, PRICKLE3, PRKAB1, PRKACA, PRKACB, PRKAG1, PRKAG2, PRKAR1A, PRKAR1B, PRKAR2A-AS1, PRKAR2B,
PRKCB, PRKCE, PRKCH, PRKCSH, PRKCZ, PRKD1, PRKD2, PRKD3, PRKG1, PRKRIP1, PRMT1, PRMT2IP, PRMT5, PRMT5-DT, PRMT7, PRMT9, PROB1, PROC, PROCA1, PROKR1, PROM1, PROSER1, PROSER3, PROX1, PRPF18,
PRPF39, PRPF39-DT, PRPF40B, PRPS1P1, PRR13, PRR14, PRR16, PRR3, PRR4, PRR5, PRR5-ARHGAP8, PRR5L, PRR7, PRRC2B, PRRG1, PRRT1, PRRT3-AS1, PRRT4, PRSS12, PRSS23, PRSS27, PRSS3, PRTFDC1, PRTG, PRUNE2,
PSD3, PSD3-AS1, PSMA4, PSMB3, PSMC2, PSMC3, PSMC4, PSMD10, PSMD14, PSMD14-DT, PSMD3, PSMD6, PSMD8, PSME2, PSME4, PSMF1, PSMG2, PSMG3, PSMG3-AS1, PSRC1, PSTK, PSTPIP1, PTAR1, PTBP1, PTBP3,
PTCH1, PTCHD3, PTDSS2, PTENP1, PTENP1-AS, PTGDR2, PTGDS, PTGER4, PTGES, PTGES3L, PTGES3L-AARSD1, PTGR3, PTGS1, PTGS2, PTHLH, PTK2, PTK6, PTK7, PTMA, PTOV1, PTPA, PTPMT1, PTPN1, PTPN13, PTPN2,
PTPN21, PTPN23, PTPRA, PTPRF, PTPRG, PTPRK, PTPRM, PTPRS, PTPRU, PTPRVP, PTRHD1, PTTG1IP, PUM1, PUS10, PUS7, PUS7L, PVALB, PVALEF, PVR, PVT1, PWWP3A, PXDN, PXDNL, PXK, PXMP4,
PXN-AS1, PXT1, PXYLP1, PYCR1, PYCR2, PYCR3, PYGB, PYGM, PYGO1, PYGO2, PYM1, PYROXD1, PYROXD2, QKI, QPRT, QRICH1, QSER1, QSOX1, QTMAN, QTRT1, R3HCC1, R3HDM2, RAB10, RAB11A, RAB11FIP3,
RAB11FIP5, RAB15, RAB18, RAB1A, RAB22A, RAB24, RAB26, RAB30, RAB30-DT, RAB31, RAB32, RAB33B, RAB33B-AS1, RAB34, RAB36, RAB37, RAB3C, RAB3D, RAB3GAP1, RAB3IP, RAB5IF, RAB6A, RAB6C-AS1, RAB7A, RAB9A,
RAB9B, RABEPK, RABGAP1L, RABGAP1L-AS1, RABGEF1, RABGGTB, RABL3, RAD23B, RAD50, RAD51AP1, RAD52, RAD9A, RAET1E, RALA, RALGAPB, RALGDS, RALGPS2, RAMP1, RANBP2, RANBP3, RANBP9, RANGRF, RAP1GAP, RAP1GDS1, RAP2C,
RAPGEF3, RAPGEF4, RAPGEF6, RAPGEFL1, RARA-AS1, RASA4, RASAL2, RASD2, RASGEF1B, RASGRF2, RASGRP1, RASGRP3, RASL10B, RASL11A, RASSF1, RASSF1-AS1, RASSF3, RASSF4, RASSF8, RAVER2, RB1, RB1-DT, RBAK, RBAK-RBAKDN, RBBP5,
RBBP8, RBBP9, RBFA, RBFOX1, RBFOX2, RBIS, RBL1, RBM10, RBM15, RBM15-AS1, RBM15B, RBM18, RBM19, RBM20, RBM24, RBM26, RBM26-AS1, RBM27, RBM27-POU4F3, RBM33, RBM34, RBM39, RBM4, RBM45, RBM5,
RBM6, RBM7, RBMS1, RBMS3, RBMS3-AS3, RBP1, RBPJ, RBPMS, RBSN, RBX1, RC3H2, RCAN1, RCAN3, RCBTB2, RCC1, RCC2, RCCD1, RCN1, RCOR2, RCOR3, RDH13, RDH5, RDUR, RDXP1, REC114,
REC8, REEP1, REEP2, REEP5, RELA, RELN, RELT, REM1, REPIN1, REPS2, RER1, RERE, RETREG2, RETREG3, REXO4, REXO5, RFESD, RFFL, RFT1, RFTN1, RFX1, RFX2, RFX5, RFX7, RFXANK,
RGL2, RGMB, RGMB-AS1, RGR, RGS10, RGS12, RGS14, RGS16, RGS17, RGS2, RGS3, RGS4, RGS5, RGS5-AS1, RGS7, RGS9, RHBDD1, RHBDD2, RHBDD3, RHBDF1, RHBDF2, RHEB, RHEBL1, RHNO1, RHOB,
RHOBTB2, RHOBTB3, RHOC, RHOH, RHOJ, RHOQ-AS1, RHOT2, RIBC2, RIC1, RIC8B, RIF1, RIIAD1, RILP, RIMOC1, RIMS1, RIMS2, RIN1, RINL, RIOK2, RIOK3, RIPOR1, RIPOR2, RIPOR3-AS1, RLIM, RMDN1,
RMDN2, RMDN3, RMP24, RN7SK, RN7SKP10, RN7SKP11, RN7SKP126, RN7SKP127, RN7SKP156, RN7SKP16, RN7SKP160, RN7SKP175, RN7SKP199, RN7SKP218, RN7SKP235, RN7SKP248, RN7SKP276, RN7SKP40, RN7SKP57, RN7SKP58, RN7SKP59, RN7SKP92, RN7SKP94, RN7SL1, RN7SL116P,
RN7SL147P, RN7SL173P, RN7SL178P, RN7SL223P, RN7SL275P, RN7SL306P, RN7SL36P, RN7SL371P, RN7SL385P, RN7SL405P, RN7SL473P, RN7SL475P, RN7SL516P, RN7SL525P, RN7SL556P, RN7SL653P, RN7SL666P, RN7SL678P, RN7SL713P, RN7SL782P, RN7SL832P, RN7SL869P, RNA5SP146, RNA5SP152, RNA5SP179,
RNA5SP181, RNA5SP192, RNA5SP199, RNA5SP201, RNA5SP21, RNA5SP22, RNA5SP241, RNA5SP242, RNA5SP243, RNA5SP265, RNA5SP283, RNA5SP304, RNA5SP379, RNA5SP387, RNA5SP392, RNA5SP397, RNA5SP40, RNA5SP44, RNA5SP46, RNA5SP49, RNA5SP490, RNA5SP53, RNA5SP89, RNA5SP95, RNASE11,
RNASE4, RNASEH2B, RNASEH2C, RNASEL, RND3, RNF10, RNF11, RNF111, RNF114, RNF123, RNF128, RNF135, RNF138P2, RNF14, RNF141, RNF145, RNF146, RNF149, RNF14P2, RNF150, RNF152, RNF157, RNF166, RNF170, RNF187,
RNF19A, RNF2, RNF213, RNF214, RNF215, RNF216, RNF216P1, RNF217, RNF220, RNF227, RNF31, RNF38, RNF40, RNF43, RNF44, RNF6, RNF7, RNF8, RNFT1, RNPEP, RNU1-103P, RNU1-14P, RNU1-38P, RNU1-8P, RNU11,
RNU2-11P, RNU2-17P, RNU2-33P, RNU2-49P, RNU4-2, RNU4-31P, RNU4-40P, RNU4-41P, RNU4-49P, RNU4ATAC, RNU4ATAC11P, RNU5E-1, RNU6-1028P, RNU6-1031P, RNU6-1073P, RNU6-1094P, RNU6-1095P, RNU6-1105P, RNU6-110P, RNU6-111P, RNU6-112P, RNU6-1177P, RNU6-1219P, RNU6-1257P, RNU6-1263P,
RNU6-1300P, RNU6-1316P, RNU6-143P, RNU6-188P, RNU6-19P, RNU6-287P, RNU6-300P, RNU6-307P, RNU6-308P, RNU6-374P, RNU6-377P, RNU6-494P, RNU6-583P, RNU6-679P, RNU6-680P, RNU6-681P, RNU6-694P, RNU6-708P, RNU6-742P, RNU6-759P, RNU6-839P, RNU6-857P, RNU6-89P, RNU6-908P, RNU6-920P,
RNU6-951P, RNU6-972P, RNU6ATAC, RNU6ATAC7P, RNU7-136P, RNVU1-2, RNVU1-21, RNVU1-2A, RNVU1-31, RNVU1-4, RNVU1-6, RNY1, RNY1P7, RNY3, RNY3P15, RNY4P37, RO60, ROBO1, ROBO2, ROBO3, ROBO4, ROCK1, ROGDI, ROR2, RORA,
RORA-AS1, RORA-AS2, RP9P, RPA3, RPGRIP1L, RPH3AL, RPH3AL-AS1, RPL10, RPL13AP, RPL15P16, RPL17P1, RPL17P27, RPL17P29, RPL17P4, RPL21P122, RPL22L1, RPL23, RPL23A, RPL23AP42, RPL23AP79, RPL23AP85, RPL23AP92, RPL23P3, RPL23P8, RPL24,
RPL26P19, RPL26P27, RPL27, RPL29, RPL3, RPL30, RPL30P9, RPL31P14, RPL31P24, RPL31P26, RPL34P18, RPL34P20, RPL34P6, RPL34P9, RPL36AL, RPL36AP14, RPL36P20, RPL36P7, RPL37, RPL37P17, RPL37P6, RPL39L, RPL5P33, RPL6P14, RPL7AP6,
RPL7AP60, RPL7P49, RPL7P6, RPL9, RPL9P14, RPLP0, RPLP2, RPN1, RPRD2, RPRM, RPS11, RPS12P12, RPS13P8, RPS16P2, RPS17P10, RPS18P3, RPS19, RPS19P7, RPS2, RPS20, RPS20P31, RPS21P5, RPS25, RPS26, RPS26P30,
RPS27AP19, RPS27L, RPS29, RPS29P20, RPS2P53, RPS3AP20, RPS3P1, RPS4X, RPS6, RPS6KA1, RPS6KA2, RPS6KB1, RPS6KL1, RPS7, RPS7P12, RPS8, RPSA, RPSAP11, RPSAP31, RPSAP65, RRAGA, RRAS, RRAS2, RRBP1, RRP1,
RRP1B, RRP9, RSAD1, RSAD2, RSBN1, RSL24D1, RSPH3, RSRC1, RSU1, RTCB, RTEL1, RTEL1-TNFRSF6B, RTEL1P1, RTF1, RTKN, RTL8B, RTL9, RTN4, RTP5, RTTN, RUBCN, RUFY2, RUFY3, RUNDC3A, RUNX1T1,
RUNX2, RUSC1, RUSF1, RUSF1-DT, RUVBL1, RUVBL2, RWDD1, RWDD2A, RXFP4, RXRA, S100A11, S100A16, S100A2, S100A3, SAAL1, SACM1L, SAG, SAMD11, SAMD15, SAMD4A, SAMD4B, SAMD8, SAMD9L, SAMHD1, SAMTOR,
SAP30, SAP30-DT, SAPCD2, SAR1B, SARAF, SART3, SASH1, SAT2, SATB1, SATB2, SAXO1, SAXO3, SAXO6, SBDS, SBF2, SBNO2, SC5D, SCAF11, SCAF4, SCAPER, SCARB1, SCARF1, SCARNA13, SCARNA17, SCCPDH,
SCD5, SCG2, SCLY, SCMH1, SCMH1-DT, SCML1, SCML2, SCN1B, SCN2A, SCN7A, SCN8A, SCN9A, SCNN1D, SCO2, SCP2, SCPEP1, SCRN1, SCRN3, SCUBE1, SCUBE2, SCX, SCYL2P1, SDAD1, SDAD1P1, SDC1,
SDC2, SDC4, SDCBP2-AS1, SDCCAG8, SDK1, SDK2, SDR39U1, SDR42E1, SEC11A, SEC14L5, SEC16A, SEC22B, SEC23A, SEC24A, SEC31A, SEC31B, SEC62, SEC63, SECISBP2L, SELENBP1, SELENOH, SELENOM, SELENOO, SELENOV, SELENOW,
SEMA3A, SEMA3B, SEMA3C, SEMA3D, SEMA4A, SEMA4B, SEMA4C, SEMA4D, SEMA4G, SEMA5A, SEMA5B, SEMA6A, SEMA6D, SENP6, SENP7, SEPHS1, SEPTIN11, SEPTIN4, SEPTIN8, SEPTIN9, SERAC1, SERGEF, SERINC2, SERINC4, SERPINB1,
SERPINB8, SERPINE1, SERPINE2, SERPINF1, SERPING1, SERPINI1, SERTAD1, SERTAD2, SERTAD3, SERTAD3-AS1, SESN1, SESTD1, SET, SETD2, SETD5, SETD9, SETDB2, SETX, SF3A3, SF3B2, SF3B4, SF3B6, SFI1, SFT2D1, SFT2D2,
SFTPA2, SFTPC, SFXN2, SFXN5, SGCA, SGCD, SGIP1, SGK1, SGK2, SGK3, SGPP1, SGTA, SH2B2, SH2B3, SH2D2A, SH2D3C, SH2D5, SH2D6, SH3BGRL, SH3BGRL3, SH3BP1, SH3BP2, SH3BP4, SH3BP5, SH3D19,
SH3GLB1, SH3GLB2, SH3KBP1, SH3PXD2A-AS1, SH3RF1, SH3TC1, SH3TC2, SH3YL1, SHANK2, SHARPIN, SHBG, SHC1, SHC3, SHC4, SHCBP1, SHD, SHF, SHISA4, SHLD2, SHMT2, SHOX2, SHROOM1, SHROOM2, SHROOM3, SIDT1,
SIGLEC15, SIK3, SIL1, SIPA1L1-AS1, SIPA1L3, SIRAL2, SIRT7, SIX1, SIX4, SIX5, SKAP2, SKI, SKIC3, SKIC8, SKIDA1, SKIL, SLA, SLC12A2, SLC12A2-DT, SLC12A6, SLC12A8, SLC12A9, SLC12A9-AS1, SLC13A2, SLC14A1,
SLC15A3, SLC15A4, SLC16A1, SLC16A10, SLC16A2, SLC16A3, SLC16A7, SLC16A9, SLC17A6, SLC17A7, SLC17A8, SLC18A1, SLC18A3, SLC18B1, SLC19A1, SLC19A2, SLC1A2, SLC1A4, SLC1A5, SLC20A2, SLC22A17, SLC22A5, SLC22A8, SLC24A1, SLC25A1,
SLC25A12, SLC25A13, SLC25A14, SLC25A16, SLC25A18, SLC25A19, SLC25A20, SLC25A21, SLC25A22, SLC25A25, SLC25A27, SLC25A28, SLC25A29, SLC25A32, SLC25A34, SLC25A36, SLC25A37, SLC25A38, SLC25A4, SLC25A40, SLC25A45, SLC25A46, SLC25A47, SLC25A5, SLC25A5-AS1,
SLC25A51, SLC25A5P1, SLC25A6P6, SLC26A1, SLC26A10P, SLC26A11, SLC26A4, SLC26A6, SLC27A3, SLC29A1, SLC29A3, SLC2A1, SLC2A14, SLC2A3, SLC2A4RG, SLC2A6, SLC2A9, SLC30A3, SLC30A6, SLC30A6-DT, SLC30A7, SLC33A1, SLC35A1, SLC35A2, SLC35A3,
SLC35A4, SLC35D2, SLC35D3, SLC35D4, SLC35E1, SLC35E4, SLC35G1, SLC35H1, SLC36A1, SLC36A4, SLC37A4, SLC38A10, SLC38A11, SLC38A12, SLC38A2, SLC38A4-AS1, SLC38A5, SLC38A9, SLC39A10, SLC39A11, SLC39A12-AS1, SLC39A13, SLC39A14, SLC39A3, SLC39A6,
SLC39A8, SLC39A9, SLC3A2, SLC41A2, SLC41A3, SLC41A3-AS1, SLC43A1, SLC43A2, SLC44A1, SLC44A2, SLC44A3, SLC44A3-AS1, SLC45A4, SLC46A3, SLC48A1, SLC4A8, SLC4A8-AS1, SLC51A, SLC51B, SLC52A2, SLC5A5, SLC60A1, SLC61A1, SLC66A1, SLC66A1LP,
SLC66A2, SLC66A3, SLC67A1, SLC67A1-AS, SLC68A1, SLC6A12, SLC6A17-AS1, SLC6A6, SLC6A7, SLC7A11, SLC7A5, SLC7A6, SLC7A6OS, SLC7A7, SLC7A8, SLC8A1, SLC8A2, SLC8B1, SLC9A1, SLC9A5, SLC9A7, SLC9B1, SLCO3A1, SLEAR, SLF1,
SLF2, SLFN11, SLFN12, SLFNL1-AS1, SLN, SLX9, SMAD1, SMAD1-AS2, SMAD3, SMAD3-AS1, SMAD4, SMAD5, SMAD6, SMAD7, SMAD9, SMAP1, SMAP2, SMARCA1, SMARCA2, SMARCAD1, SMARCAD1-DT, SMARCB1, SMARCC1, SMARCD1, SMARCD3,
SMARCE1, SMC1B, SMC6, SMCO2, SMCO4, SMG1P3, SMG5, SMG6, SMG8, SMIM13, SMIM14, SMIM14-DT, SMIM19, SMIM2-AS1, SMIM5, SMIM7, SMPD1, SMPD4, SMS, SMTN, SMTNL2, SMUG1, SMYD3, SMYD4, SNAI2,
SNAP25-AS1, SNAP47, SNAPC3, SNCA, SNCAIP-AS3, SNHG10, SNHG25, SNHG28, SNHG29, SNHG3, SNHG32, SNHG4, SNHG5, SNHG8, SNORA13, SNORA21, SNORA24, SNORA50C, SNORA74, SNORA74B, SNORA78, SNORD104, SNORD114-5, SNORD118, SNORD32B,
SNORD42B, SNORD45C, SNORD46, SNORD48, SNORD49A, SNORD54, SNORD55, SNORD84, SNORD94, SNRNP27, SNRNP35, SNRPD1, SNRPG, SNRPN, SNU13, SNUPN, SNURF, SNW1, SNX12, SNX16, SNX17, SNX18, SNX19, SNX21, SNX25P1,
SNX29P2, SNX30-DT, SNX33, SNX4, SOAT1, SOCS1, SOCS3, SOCS4, SOCS5, SOCS7, SOD1P3, SOD2, SOD3, SORBS1, SORBS2, SORL1, SORT1, SOS1, SOS2, SOWAHA, SOX11, SOX5, SOX6, SOX9, SOX9-AS1,
SP100, SP140, SP140L, SP3, SP7, SPAAR, SPACA5, SPACA6, SPACA9, SPAG1, SPAG4, SPAG5, SPAG6, SPAG7, SPAG9, SPARC, SPARCL1, SPART, SPATA1, SPATA13, SPATA18, SPATA2, SPATA20, SPATA31G1, SPATA32,
SPATA6, SPATA7, SPATC1L, SPATS2L, SPCS1, SPCS3-AS1, SPECC1, SPECC1L, SPEF2, SPEG, SPEN, SPESP1, SPG11, SPHK1, SPHK2, SPICE1, SPIDR, SPIN1, SPIN2B, SPIN4, SPINK4, SPINT2, SPIRE1, SPIRE2, SPMAP2L,
SPMIP2, SPNS2, SPNS3, SPOCK1, SPOCK2, SPON2, SPOP, SPP1, SPPL2A, SPPL2B, SPPL3, SPRED1, SPRED2, SPRY1, SPRY2, SPRYD4, SPRYD7, SPSB1, SPTAN1, SPTB, SPTBN1, SPTBN2, SPTBN5, SPTSSA, SPX,
SQSTM1, SRC, SRCIN1, SRD5A3-AS1, SREBF1, SREBF2, SREK1IP1, SRFBP1, SRGAP1, SRGAP2, SRGAP3, SRI, SRI-AS1, SRL, SRP14-DT, SRP9, SRPK2, SRPK3, SRPRB, SRPX, SRRD, SRRM2, SRRM2-AS1, SRRM3, SRRM5,
SRSF11, SRSF2, SRSF3, SRSF4, SRSF5, SRXN1, SS18L2, SS18L2P2, SSBL3P, SSBP1, SSBP2, SSBP3, SSC5D, SSH1, SSH2, SSH3, SSR3, SSR4, SSTR2, SSTR3, SSTR5, SSTR5-AS1, SSX2IP, ST13, ST18,
ST20, ST20-MTHFS, ST3GAL1, ST3GAL5, ST3GAL6, ST7-AS1, ST7-OT4, ST7L, ST8SIA1, STAB1, STAG1, STAG1-DT, STAG2, STAG3, STAM, STAM-DT, STAMBP, STAMBPL1, STAP2, STAR, STARD10, STARD13, STARD13-AS, STARD4, STAT1,
STAT3, STAT5A, STAT5B, STAU1, STAU2, STAU2-AS1, STEAP2, STEAP2-AS1, STEEP1, STIM1, STIM1-AS1, STIP1, STK10, STK11, STK16, STK24, STK32A, STK32C, STK36, STK38, STK38L, STK40, STKLD1, STMN1, STMN3,
STN1, STOX1, STPG1, STPG2-AS1, STRADB, STRAP, STRIP1, STRN3, STRN4, STUM, STX11, STX16, STX16-NPEPL1, STX18, STX18-AS1, STX1A, STX3, STX4, STX8, STXBP1, STXBP5, STXBP6, STYX, STYXL2, SUB1,
SUCO, SUGT1P1, SUGT1P3, SULF1, SULF2, SULT1C4, SUMF2, SUN1, SUN2, SUOX, SUPT4H1, SUPT5H, SURF1, SURF6, SUSD2, SUV39H1, SVBP, SVEP1, SVIL, SVIL-AS1, SVOP, SVOPL, SWT1, SYBU, SYCE1L,
SYCE2, SYDE1, SYF2P1, SYMPK, SYN1, SYN2, SYNC, SYNE1, SYNE1-AS1, SYNE2, SYNE3, SYNE3-AS1, SYNGAP1, SYNGR1, SYNGR3, SYNJ2-IT1, SYNPO, SYNPO2, SYNPO2L, SYNRG, SYT1, SYT17, SYT8, SYT9, SYTL1,
SYTL2, SYVN1, SZRD1, TAB2, TAB3, TAC3, TACC1, TACC2, TACO1, TADA2A, TADA2B, TAF10, TAF13, TAF15, TAF1C, TAF3, TAF4, TAF8, TAFA4, TAGAP-AS1, TAGLN, TAGLN2, TAGLN3, TALDO1, TAMALIN,
TAMM41, TANC1, TANGO6, TAPBPL, TAPT1, TAPT1-AS1, TARBP2, TARID, TARS2, TAS1R1, TAS1R3, TAS2R1, TATDN2, TATDN3, TBC1D1, TBC1D10A, TBC1D10B, TBC1D12, TBC1D13, TBC1D14, TBC1D16, TBC1D19, TBC1D2, TBC1D20, TBC1D22A,
TBC1D24, TBC1D2B, TBC1D30, TBC1D31, TBC1D4, TBC1D5, TBC1D8, TBC1D8-AS1, TBC1D9B, TBCA, TBCC, TBCCD1, TBCD, TBKBP1, TBL1XR1, TBL2, TBPL1, TBR1, TBX2, TBX4, TBX5, TBXAS1, TCAIM, TCEA1, TCEA3,
TCEAL1, TCEAL3, TCEAL9, TCEANC, TCF12, TCF21, TCF24, TCF3, TCF4, TCF7, TCF7L1, TCF7L2, TCHP, TCIRG1, TCN2, TCOF1, TCP11L1, TCP11L2, TCTN1, TDP2, TDRD3, TEAD1, TEAD3, TEAD4, TECPR2,
TEDC1, TEDC2-AS1, TEF, TEFM, TENM2, TENM4, TENT4B, TENT5A, TEP1, TERF1, TERF2, TESK2, TET3, TEX10, TEX26-AS2, TEX261, TEX41, TEX48, TEX9, TFAP2B, TFAP2E-AS1, TFAP4, TFDP2, TFEB, TFG,
TFRC, TG, TGFB1I1, TGFB2, TGFB3, TGFBI, TGFBR2, TGFBR3, TGFBRAP1, TGIF1, TGIF2, TGIF2-RAB5IF, TGILR, TGOLN2, TGS1, TH2LCRR, THADA, THAP12P5, THAP9, THAP9-AS1, THBS1, THBS2, THBS4-AS1, THEM4, THEM5,
THNSL1, THOC1, THOC5, THPO, THRSP, THSD4, THSD4-AS1, THSD7A, THYN1, TIA1, TIAM1, TIAM2, TIGD2, TIMCC, TIMM10, TIMM10B, TIMM17B, TIMM9, TIMP1, TIMP3, TINAG, TIPARP, TIPIN, TIRAP, TJAP1,
TJP1, TK1, TK2, TKFC, TKT, TLCD1, TLE3, TLE5, TLE6, TLK2, TLN2, TM2D1, TM4SF1, TM4SF1-AS1, TM4SF19, TM6SF2, TM7SF3, TM9SF3, TMA16, TMBIM1, TMBIM4, TMC6, TMCC1, TMCC2, TMCC3,
TMCO1, TMED4, TMED7, TMED7-TICAM2, TMED8, TMEFF2, TMEM100, TMEM101, TMEM105, TMEM106C, TMEM109-DT, TMEM116, TMEM117, TMEM119, TMEM120B, TMEM121B, TMEM123, TMEM127, TMEM130, TMEM131L, TMEM132A, TMEM132B, TMEM134, TMEM138, TMEM145,
TMEM14A, TMEM14C, TMEM165, TMEM167B, TMEM169, TMEM175, TMEM177, TMEM178A, TMEM178B, TMEM179, TMEM184A, TMEM184B, TMEM184C, TMEM198, TMEM200C, TMEM201, TMEM204, TMEM205, TMEM209, TMEM216, TMEM221, TMEM222, TMEM232, TMEM237, TMEM242,
TMEM243, TMEM244, TMEM248, TMEM25, TMEM255B, TMEM256, TMEM259, TMEM263, TMEM266, TMEM274P, TMEM275, TMEM30CP, TMEM37, TMEM38A, TMEM39B, TMEM41A, TMEM41B, TMEM42, TMEM45A, TMEM51, TMEM51-AS1, TMEM62, TMEM63A, TMEM68, TMEM70,
TMEM71, TMEM72-AS1, TMEM86A, TMEM87A, TMEM92-AS1, TMIGD3, TMOD1, TMPRSS3, TMSB10, TMT1A, TMT1B, TMTC1, TMUB2, TMX4, TNC, TNFAIP1, TNFAIP2, TNFAIP6, TNFAIP8, TNFRSF11B, TNFRSF14, TNFRSF18, TNFRSF19, TNFRSF9, TNFSF13B,
TNIP1, TNIP2, TNK2, TNKS, TNKS2-DT, TNNC2, TNNI1, TNNT2, TNNT3, TNPO1, TNRC6A, TNRC6B, TNRC6C, TNS1, TNS2, TNS2-AS1, TNS3, TOB2, TOGARAM1, TOGARAM2, TOLLIP, TOLLIP-DT, TOMM22, TOP1MT, TOP2A,
TOP2B, TOP3B, TOP6BL, TOPAZ1, TOPBP1, TOR1AIP1, TOX2, TP53BP1, TP53BP2, TP53I11, TP53I3, TP53RK, TP73, TPCN1, TPD52, TPD52L1, TPGS1, TPH2, TPM1, TPM2, TPM3, TPM4, TPR, TPRA1, TPRG1,
TPRKB, TPST1, TPTE2-AS1, TRABD, TRABD-AS1, TRADD, TRAF3, TRAF3IP2-AS1, TRAF4, TRAF5, TRAFD1, TRAIP, TRAJ7, TRAK2, TRAM2, TRAM2-AS1, TRAPPC10, TRAPPC11, TRAPPC13, TRAPPC2, TRAPPC2L, TRAPPC3, TRAPPC4, TRAPPC9, TRARG1,
TRBV12-2, TRBV12-3, TRBV12-4, TRBV5-4, TRBV5-5, TRBV5-6, TRBV5-7, TRD-AS1, TRDMT1, TRDV1, TREM2, TREX1, TRG-AS1, TRGV11, TRGV7, TRHDE, TRIB1, TRIB2, TRIM11, TRIM16, TRIM2, TRIM24, TRIM25, TRIM27, TRIM28,
TRIM3, TRIM32, TRIM36, TRIM41, TRIM43CP, TRIM44, TRIM46, TRIM47, TRIM49B, TRIM49D2, TRIM54, TRIM56, TRIM59, TRIM59-IFT80, TRIM62, TRIM65, TRIM66, TRIM67, TRIM69, TRIM7, TRIM75, TRIM8, TRIO, TRIOBP, TRIP10,
TRIP12, TRIP13, TRIP4, TRIP6, TRIQK, TRMT10A, TRMT11, TRMT112, TRMT1L, TRMT44, TRMT61A, TRMT61B, TRMU, TRNAU1AP, TRNT1, TRPC4AP, TRPM2, TRPM4, TRPM8, TRPS1, TRPV2, TRPV3, TRUB1, TSC1, TSC22D1,
TSC22D2, TSC22D3, TSC22D4, TSEN15, TSEN34, TSEN54, TSG101, TSHZ3, TSKU, TSKU-AS1, TSLIG3B, TSLP, TSPAN1, TSPAN11, TSPAN12, TSPAN14, TSPAN33, TSPAN4, TSPAN8, TSPAN9-IT1, TSPOAP1, TSPOAP1-AS1, TSSK3, TSTD2, TSTD3,
TTBK1, TTC12, TTC12-DT, TTC13, TTC23, TTC28, TTC28-AS1, TTC3, TTC36-AS1, TTC39A, TTC39B, TTC7A, TTC7B, TTC7B-AS1, TTC7B-AS2, TTC8, TTC9, TTC9-DT, TTF1, TTI2, TTL, TTLL1, TTLL11-IT1, TTLL13, TTLL3,
TTLL7, TTN, TTTY14, TTTY15, TTYH2, TUBA1A, TUBA1B, TUBA1C, TUBA3FP, TUBA4A, TUBA4B, TUBA8, TUBB4B, TUBD1, TUBGCP3, TUBGCP4, TUBGCP5, TUFT1, TULP3, TULP4, TUT7, TVP23B, TWF2, TWIST1, TXLNB,
TXLNG, TXNDC15, TXNDC9, TXNL1, TXNL4A, TXNRD1, TXNRD2, TXNRD3, TXNRD3NB, TYRP1, TYW1, U2AF2, UACA, UAP1L1, UBA6, UBA6-DT, UBAC2-AS1, UBALD2, UBAP1L, UBASH3B, UBE2CP2, UBE2D3, UBE2E1, UBE2E3, UBE2F,
UBE2F-SCLY, UBE2G1, UBE2G2, UBE2H, UBE2I, UBE2I-AS1, UBE2J2, UBE2K, UBE2N, UBE2O, UBE2Q1, UBE2Q2, UBE2Q2P1, UBE2Q2P2, UBE2V1, UBE2V1P4, UBE3B, UBE3C, UBE3D, UBE4B, UBIAD1, UBL4A, UBL7, UBLCP1, UBQLN2,
UBR1, UBR3, UBTF, UBTFL7, UBXN1, UBXN2A, UBXN2B, UBXN4, UBXN6, UCHL1, UCHL1-DT, UCHL3, UCHL5, UCK1, UCN, UCN2, UCP2, UFL1, UFSP2, UGCG, UGGT1, UGGT2, UICLM, UIMC1, ULBP3,
ULK4, UNC119, UNC13B, UNC45B, UNC50, UNC5B, UNKL, UNKL-AS1, UPF1, UPK2, UPK3B, UPP2, UQCC1, UQCC2, UQCC3, UQCC6, UQCRC2, URB1, URI1, URM1, UROD, UROS, USB1, USF1, USF2,
USHBP1, USP10, USP11, USP12, USP13, USP14, USP18, USP2, USP2-AS1, USP22, USP27X, USP27X-DT, USP3, USP3-AS1, USP30, USP32, USP34, USP38, USP4, USP40, USP42, USP45, USP46, USP48, USP49,
USP5, USP53, USP6NL, USP7, USP7-AS1, USPL1, UST, UTP4, UTRN, UTS2B, UXS1, VAC14, VAMP5, VAMP8, VANGL1, VAPA, VARS2, VASH1, VASH2, VAT1, Vault-3, VAV2, VAX2, VCF1, VCF2,
VCL, VCP, VDAC1, VDAC3, VEGFA, VEGFB, VEGFD, VEPH1, VEZF1, VEZT, VGLL3, VGLL4, VIM, VIM-AS1, VIP, VIPR1, VIT, VKORC1, VLDLR, VLDLR-AS1, VMA21, VMAC, VMO1, VPS13C, VPS13D,
VPS25, VPS26B, VPS26C, VPS28, VPS35, VPS35L, VPS36, VPS37A, VPS37B, VPS45, VPS50, VPS51, VPS72, VRTN, VSIG10, VSIG10L, VSNL1, VTA1, VTRNA1-1, VTRNA1-3, VTRNA2-1, VWA5A, VWA5B2, VWA8, VWA8-AS1,
VWC2L, VWCE, WAC, WAPL, WARS1, WARS2-AS1, WBP11, WBP4, WDFY1, WDFY3, WDHD1, WDPCP, WDR1, WDR11, WDR11-DT, WDR12, WDR13, WDR17, WDR25, WDR26, WDR27, WDR31, WDR45, WDR48, WDR55,
WDR5B, WDR6, WDR7, WDR74, WDR91, WDR97, WDTC1, WEE2-AS1, WEE2P1, WFDC1, WFDC3, WFIKKN2, WHAMM, WHR1, WHRN, WIPF1, WIPI1, WLS, WNT10A, WNT11, WNT16, WNT5A, WNT5A-AS1, WNT5B, WNT8B,
WNT9A, WRAP73, WRN, WSCD1, WTAP, WTIP, WWC1, WWC2, WWC2-AS1, WWC2-AS2, WWOX, WWP1, WWP2, WWTR1, XDH, XIAP, XIRP2, XKR6, XPNPEP1, XPNPEP3, XPO7, XPOTP1, XPR1, XRCC2, XRCC5,
XRCC6, XTBD1, XXYLT1, XXYLT1-AS2, YAF2, YAP1, YAP1-DT, YARS1, YBEY, YBX3, YIPF3, YIPF7, YJEFN3, YJU2, YKT6, YOD1, YPEL3, YPEL3-DT, YPEL4, YRDC, YTHDC1, YTHDF1, YTHDF3, YWHAEP4, YWHAZ,
YY1, Y_RNA, Z82217.1, Z82244.2, Z95114.4, Z99572.1, ZBED3-AS1, ZBED5, ZBED5-AS1, ZBTB1, ZBTB11-AS1, ZBTB12, ZBTB14, ZBTB18, ZBTB2, ZBTB20, ZBTB20-AS4, ZBTB25, ZBTB34, ZBTB35, ZBTB37, ZBTB38, ZBTB40, ZBTB42, ZBTB43,
ZBTB44, ZBTB44-DT, ZBTB47, ZC3H12A, ZC3H12C, ZC3H12D, ZC3H3, ZC3H6, ZC3H7A, ZC3H7B, ZCCHC2, ZCCHC24, ZCWPW1, ZCWPW2, ZDHHC1, ZDHHC14, ZDHHC17, ZDHHC1P1, ZDHHC2, ZDHHC22, ZDHHC23, ZDHHC24, ZDHHC3, ZDHHC9, ZEB1,
ZEB1-AS1, ZEB2, ZER1, ZFAND5, ZFAND6, ZFAT, ZFP14, ZFP3-DT, ZFP30, ZFP36L1, ZFP36L2, ZFP57, ZFP62, ZFP64, ZFP69, ZFP69B, ZFPM2, ZFR, ZFTA, ZFYVE16, ZFYVE28, ZGLP1, ZHX3, ZKSCAN5, ZKSCAN8,
ZMAT3, ZMAT4, ZMIZ1-AS1, ZMPSTE24, ZMYM1, ZMYM3, ZMYM4, ZMYM6, ZMYND11, ZMYND8, ZNF101P2, ZNF106, ZNF133, ZNF138, ZNF140, ZNF143, ZNF143-AS1, ZNF148, ZNF160, ZNF165, ZNF182, ZNF185, ZNF189, ZNF195, ZNF2,
ZNF20, ZNF200, ZNF207, ZNF211, ZNF213, ZNF213-AS1, ZNF217, ZNF219, ZNF22-AS1, ZNF225, ZNF225-AS1, ZNF227, ZNF23, ZNF232, ZNF233, ZNF235, ZNF236, ZNF236-DT, ZNF239, ZNF251, ZNF254, ZNF26, ZNF271P, ZNF274, ZNF276-AS1,
ZNF277, ZNF28, ZNF280B, ZNF280C, ZNF280D, ZNF282, ZNF285, ZNF286A, ZNF286B, ZNF319, ZNF321P, ZNF331, ZNF333, ZNF337, ZNF33A, ZNF341-AS1, ZNF350, ZNF354A, ZNF354C, ZNF358, ZNF362, ZNF365, ZNF367, ZNF37A, ZNF382,
ZNF383, ZNF384, ZNF385A, ZNF385B, ZNF385C, ZNF385D, ZNF385D-AS2, ZNF395, ZNF398, ZNF407-AS1, ZNF417, ZNF420, ZNF423, ZNF426, ZNF426-DT, ZNF428, ZNF431, ZNF441, ZNF444, ZNF445, ZNF451, ZNF460, ZNF461, ZNF462, ZNF468,
ZNF487, ZNF488, ZNF490, ZNF491, ZNF496, ZNF503-AS1, ZNF510, ZNF513, ZNF514, ZNF518A, ZNF521, ZNF532, ZNF557, ZNF559, ZNF559-ZNF177, ZNF564, ZNF567, ZNF568, ZNF569, ZNF570, ZNF576, ZNF579, ZNF580, ZNF581, ZNF582,
ZNF582-DT, ZNF589, ZNF592, ZNF596, ZNF609, ZNF619, ZNF620, ZNF641, ZNF646, ZNF654, ZNF664, ZNF668, ZNF671, ZNF672, ZNF682, ZNF688, ZNF692, ZNF692-DT, ZNF696, ZNF697, ZNF700, ZNF702P, ZNF703, ZNF704, ZNF706,
ZNF708, ZNF710, ZNF710-AS1, ZNF713, ZNF721, ZNF722, ZNF730, ZNF736, ZNF74, ZNF76, ZNF763, ZNF775, ZNF783, ZNF789, ZNF790, ZNF790-AS1, ZNF791, ZNF8-DT, ZNF804A, ZNF821, ZNF827, ZNF829, ZNF839, ZNF843, ZNF850,
ZNF850-DT, ZNF875, ZNF892, ZNF91, ZNHIT1, ZNRF1, ZNRF2, ZNRF3, ZNRF3-AS1, ZP1, ZP3, ZPBP, ZPR1, ZSCAN12, ZSCAN16-AS1, ZSCAN18, ZSCAN2, ZSCAN23, ZSCAN25, ZSCAN26, ZSCAN29, ZSCAN30, ZSCAN31, ZSCAN32, ZSWIM8,
ZSWIM9, ZWINT, ZYG11A, ZYX, ZZZ3
